# Congenital Myasthenic Syndromes, Postsynaptic

Organism: Homo sapiens
Source: DisGeNET, all sources
Class: Disease or Syndrome

Score 0.3 or more (17):
- COL13A1 (collagen type XIII alpha 1 chain)
- LRP4 (LDL receptor related protein 4)
- AGRN (agrin)
- CHRNB1 (cholinergic receptor nicotinic beta 1 subunit)
- CHRND (cholinergic receptor nicotinic delta subunit)
- CHRNG (cholinergic receptor nicotinic gamma subunit)
- DPAGT1 (dolichyl-phosphate N-acetylglucosaminephosphotransferase 1)
- GFPT1 (glutamine--fructose-6-phosphate transaminase 1)
- SCN4A (sodium voltage-gated channel alpha subunit 4)
- SLC18A3 (solute carrier family 18 member A3)
- SNAP25 (synaptosome associated protein 25)
- PREPL (prolyl endopeptidase like)
- SLC5A7 (solute carrier family 5 member 7)
- ALG2 (ALG2 alpha-1,3/1,6-mannosyltransferase)
- SYT2 (synaptotagmin 2)
- ALG14 (ALG14 UDP-N-acetylglucosaminyltransferase subunit)
- AK9 (adenylate kinase 9)

Score below 0.1, mostly text-mined (1):
DAP

UMLS: C0751883
